Gene list: GOBP_NEGATIVE_REGULATION_OF_ACTIN_FILAMENT_BUNDLE_ASSEMBLY
Species: Homo sapiens
Database: MSigDB 2026.2.Hs, GO biological process
Description: negative regulation of actin filament bundle assembly
Exact source: GO:0032232

Members (35):
PFN1, ARHGEF18, PAK2, MYOC, MIR149, MIR20A, SHANK3, MIR138-1, CGNL1, RHPN2, RHPN1, CLASP2, RHPN2P1, TJP1, DLC1, OAZ3, INPP5K, WAS, PPFIA1, CLASP1, ARHGAP6, RAB40B, TACSTD2, ARHGAP28, PHLDB2,
MIR21, PIK3R1, S1PR1, F11R, TMEFF2, SHANK1, WASF2, PRKN, CFL1, ARAP1
